Acute myeloid leukemia with minimal differentiation
Homo sapiens, Orphanet rare diseases and associated genes

A rare subtype of acute myeloid leukemia characterized by clonal proliferation of poorly differentiated myeloid blasts in the bone marrow, blood or other tissues. It usually presents with anemia, thrombocytopenia and other nonspecific symptoms related to ineffective hematopoesis (fatigue, bleeding and bruising, recurrent infections, bone pain) and/or extramedullary site involvement (gingivitis, splenomegaly). Low remission rates are reported.

Identifier: ORPHA:98832
Parent terms: is a Unclassified acute myeloid leukemia

Associated genes (1):
- FLT3 (fms related receptor tyrosine kinase 3): disease-causing somatic mutation(s), PMID:22338050
